# intermittent

Organism: Homo sapiens
Source: Harmonizome dataset GeneRIF Biological Term Annotations
Set type: biological term
Association: gene-biological term associations from literature-supported statements describing functions of genes
Measurement: association by literature curation

Genes (57):
- MEFV (MEFV innate immunity regulator, pyrin)
- HMBS (hydroxymethylbilane synthase)
- EPOR (erythropoietin receptor)
- FGF23 (fibroblast growth factor 23)
- UGT1A1 (UDP glucuronosyltransferase family 1 member A1)
- ITPR1 (inositol 1,4,5-trisphosphate receptor type 1)
- LEP (leptin)
- TRA (T cell receptor alpha locus)
- IAPP (islet amyloid polypeptide)
- BDNF (brain derived neurotrophic factor)
- HIF1A (hypoxia inducible factor 1 subunit alpha)
- NFE2L2 (NFE2 like bZIP transcription factor 2)
- MECP2 (methyl-CpG binding protein 2)
- SOD2 (superoxide dismutase 2)
- IL1B (interleukin 1 beta)
- MAPK3 (mitogen-activated protein kinase 3)
- GHRL (ghrelin and obestatin prepropeptide)
- IL6 (interleukin 6)
- IRF4 (interferon regulatory factor 4)
- LCAT (lecithin-cholesterol acyltransferase)
- MAPK1 (mitogen-activated protein kinase 1)
- MAPK8 (mitogen-activated protein kinase 8)
- WAS (WASP actin nucleation promoting factor)
- IL2RA (interleukin 2 receptor subunit alpha)
- IL4 (interleukin 4)
- PTH (parathyroid hormone)
- IGF1 (insulin like growth factor 1)
- MAOA (monoamine oxidase A)
- MCL1 (MCL1 apoptosis regulator, BCL2 family member)
- PPARGC1A (PPARG coactivator 1 alpha)
- TXN (thioredoxin)
- APOE (apolipoprotein E)
- B2M (beta-2-microglobulin)
- EGFR (epidermal growth factor receptor)
- KLRB1 (killer cell lectin like receptor B1)
- VEGFA (vascular endothelial growth factor A)
- MAOB (monoamine oxidase B)
- KIT (KIT proto-oncogene, receptor tyrosine kinase)
- AVPR2 (arginine vasopressin receptor 2)
- GSTM1 (glutathione S-transferase mu 1)
- SCD (stearoyl-CoA desaturase)
- IL10 (interleukin 10)
- ACAN (aggrecan)
- GH1 (growth hormone 1)
- RELA (RELA proto-oncogene, NF-kB subunit)
- EPO (erythropoietin)
- KLK3 (kallikrein related peptidase 3)
- TNF (tumor necrosis factor)
- IL33 (interleukin 33)
- CD40LG (CD40 ligand)
- DBT (dihydrolipoamide branched chain transacylase E2)
- GAD2 (glutamate decarboxylase 2)
- MAPK14 (mitogen-activated protein kinase 14)
- COL18A1 (collagen type XVIII alpha 1 chain)
- CRP (C-reactive protein)
- BAX (BCL2 associated X, apoptosis regulator)
- DUSP1 (dual specificity phosphatase 1)
